Organism: Mus musculus
Source: miEAA, GO Annotations indirect mature

microRNAs (56):
- mmu-miR-1187
- mmu-miR-1198-5p
- mmu-miR-124-3p
- mmu-miR-125b-2-3p
- mmu-miR-128-3p
- mmu-miR-129-5p
- mmu-miR-130a-3p
- mmu-miR-130b-3p
- mmu-miR-142a-3p
- mmu-miR-146a-3p
- mmu-miR-146a-5p
- mmu-miR-149-5p
- mmu-miR-150-5p
- mmu-miR-155-5p
- mmu-miR-15a-5p
- mmu-miR-1b-5p
- mmu-miR-203-3p
- mmu-miR-224-5p
- mmu-miR-301a-3p
- mmu-miR-301b-3p
- mmu-miR-3065-5p
- mmu-miR-3097-3p
- mmu-miR-31-5p
- mmu-miR-3102-5p
- mmu-miR-323-5p
- mmu-miR-329-3p
- mmu-miR-3473d
- mmu-miR-34b-5p
- mmu-miR-362-3p
- mmu-miR-425-5p
- mmu-miR-450b-5p
- mmu-miR-466a-5p
- mmu-miR-466d-5p
- mmu-miR-466e-5p
- mmu-miR-466f-3p
- mmu-miR-466g
- mmu-miR-466i-3p
- mmu-miR-466i-5p
- mmu-miR-466k
- mmu-miR-466l-5p
- mmu-miR-466p-5p
- mmu-miR-466q
- mmu-miR-467f
- mmu-miR-489-3p
- mmu-miR-509-5p
- mmu-miR-5101
- mmu-miR-511-3p
- mmu-miR-5135
- mmu-miR-541-5p
- mmu-miR-544-5p
- mmu-miR-669b-5p
- mmu-miR-674-5p
- mmu-miR-717
- mmu-miR-742-3p
- mmu-miR-7b-5p
- mmu-miR-9-5p

microRNA set: positive regulation of type I interferon production (GO:0032481)
